Organism: Homo sapiens
Source: Enrichr library Virus-Host PPI P-HIPSTer 2020
Set type: human proteins that interact, or are predicted to interact, with a virus or viral protein
Resource: http://phipster.org/

Genes (13):
RBL2, BAG3, ATM, STAT3, SACK1F, SRC, STAT1, RB1, ESR1, GRB2, SIRT1, RBL1, PFAS

Gene set: Monkeypox virus phospholipase-D-like protein
